Organism: Danio rerio
Source: Alliance of Genome Resources disease annotations
Evidence codes: IEA electronic annotation

Associated genes (3):
- septin4b (septin 4b): implicated via orthology, IEA based on SEPTIN4 (Hsa)
- zgc:162239 (zgc:162239): implicated via orthology, IEA based on SEPTIN4 (Hsa)
- septin4a (septin 4a): implicated via orthology, IEA based on SEPTIN4 (Hsa)

Disease: spermatogenic failure 99
A spermatogenic failure characterized by male infertility due to asthenoteratozoospermia with severely reduced sperm progressive motility, sperm with a thin midpiece, absence of the annulus, and disorganization of the mitochondrial sheath that has material basis in homozygous mutation in the SEPTIN4 gene (603696) on chromosome 17q22.
Identifier: DOID:0070728
Synonyms: SPGF99
Parent terms: is a autosomal recessive disease; is a spermatogenic failure
